# One carbon metabolism and related pathways Mus musculus WP1770

Organism: Mus musculus
Source: Enrichr library WikiPathways 2016
Set type: genes taking part in a curated pathway
Resource: http://www.wikipathways.org/index.php/Download_Pathways

Genes (48):
Chka Gpx1 Bhmt2 Sardh Pemt Gpx7 Gpx6 Gpx3 Cept1 Gad2 Mtr Chpt1 Sod1 Sod3 Gsr Cdo1 Pcyt1a Gss Gad1 Etnk2 Pcyt2 Dhfr Pld1 Baat Tyms Mthfr
Shmt2 Gclm Gnmt Chkb Shmt1 Ahcyl1 Gpx4 Bhmt Dnmt3a Pcyt1b Gpx5 Dmgdh Csad Gclc Cth Sod2 Dnm1 Etnk1 Mat2a Chdh Gpx2 Mat1a
